GO term: actin cortical patch
Species: Candida tropicalis MYA-3404
Database: Gene Ontology annotations
Description: An endocytic patch that consists of an actin-containing structure found at the plasma membrane in cells; formed of networks of branched actin filaments that lie just beneath the plasma membrane and assemble, move, and disassemble rapidly. An example of this is the actin cortical patch found in Saccharomyces cerevisiae.
Identifier: GO:0030479
Synonyms: actin patch
Parent terms: is a endocytic patch; part of cortical actin cytoskeleton
Aspect: cellular component
Evidence codes: IEA electronic annotation

Genes annotated directly: located in, IEA (6):
ARP3, MYO5, RVS167, SAC6, SLA2, WAL1
